# intellectual developmental disorder, X-linked 113

Organism: Homo sapiens
Source: GenCC gene-disease validity submissions

Genes (1):
- CSTF2 (cleavage stimulation factor subunit 2): limited (x-linked, Ambry Genetics)

Identifier: MONDO:0958200
